# Tam, m2b-like, NA

Organism: Mus musculus
Source: singleCellBase
Tissue: NA

Markers, PMID 33301708 (11):
- Ctsd (cathepsin D)
- Adgre1 (adhesion G protein-coupled receptor E1)
- C1qc (complement component 1, q subcomponent, C chain)
- Cd3g (CD3 antigen, gamma polypeptide)
- Cd8a (CD8 subunit alpha)
- Trem2 (triggering receptor expressed on myeloid cells 2)
- Itgam (integrin alpha M)
- Havcr2 (hepatitis A virus cellular receptor 2)
- Selenop (selenoprotein P)
- Pf4 (platelet factor 4)
- Ccl8 (C-C motif chemokine ligand 8)

Subtypes: Cytotoxic CD8+T
Papers: Obesity Shapes Metabolism in the Tumor Microenvironment to Suppress Anti-Tumor Immunity
